Disease: sickle cell anemia
Species: Drosophila melanogaster
Database: Alliance of Genome Resources disease annotations
Description: A sickle cell disease that is characterized by the replacement of both of the beta-globin subunits in hemoglobin with hemoglobin S, resulting in a low number of red blood cells, repeated infections, and periodic episodes of pain.
Identifier: DOID:10923
Synonyms: drepanocytosis; HbS disease; HbSS disease; Hb-SS disease without crisis; hemoglobin S disease; hemoglobin S diseases
Parent terms: is a autosomal recessive disease; is a sickle cell disease
Child terms with annotated genes: acute chest syndrome (8)
Evidence codes: IEA electronic annotation

Associated genes (24):
- Ae2 (Anion exchanger 2): implicated via orthology, IEA based on SLC4A1 (Hsa)
- alpha-Spec (alpha Spectrin): implicated via orthology, IEA based on Spta1 (Mmu)
- CG7560 (uncharacterized protein): implicated via orthology, IEA based on MTHFR (Hsa)
- Cph (Chronophage): implicated via orthology, IEA based on BCL11A (Hsa)
- Cyp18a1 (Cytochrome P450 18a1): implicated via orthology, IEA based on CYP2C19 (Hsa)
- Cyp303a1 (Cytochrome P450 303a1): implicated via orthology, IEA based on CYP2C19 (Hsa)
- Cyp304a1 (Cytochrome P450 304a1): implicated via orthology, IEA based on CYP2C19 (Hsa)
- Cyp305a1 (Cytochrome P450 305a1): implicated via orthology, IEA based on CYP2C19 (Hsa)
- glob1 (globin 1): implicated via orthology, IEA based on HBG2 (Hsa); IEA based on HBE1 (Hsa) | marker via orthology, IEA based on HBA2 (Hsa)
- Gpxl (Glutathione peroxidase-like): implicated via orthology, IEA based on GPX1 (Hsa)
- GstT1 (Glutathione S transferase T1): implicated via orthology, IEA based on GSTT1 (Hsa)
- GstT2 (Glutathione S transferase T2): implicated via orthology, IEA based on GSTT1 (Hsa)
- GstT3 (Glutathione S transferase T3): implicated via orthology, IEA based on GSTT1 (Hsa)
- GstT4 (Glutathione S transferase T4): implicated via orthology, IEA based on GSTT1 (Hsa)
- Hex-A (Hexokinase A): marker via orthology, IEA based on HK1 (Hsa)
- Hex-C (Hexokinase C): marker via orthology, IEA based on HK1 (Hsa)
- Hex-t2 (Hexokinase testis 2): marker via orthology, IEA based on HK1 (Hsa)
- Hmbs (Hydroxymethylbilane synthase): implicated via orthology, IEA based on HMBS (Hsa)
- Ho (Heme oxygenase): implicated via orthology, IEA based on Hmox1 (Rno) | marker via orthology, IEA based on HMOX1 (Hsa)
- Nos (Nitric oxide synthase): implicated via orthology, IEA based on NOS3 (Hsa)
- Pbgs (Porphobilinogen synthase): implicated via orthology, IEA based on ALAD (Hsa)
- Pu (Punch): implicated via orthology, IEA based on GCH1 (Hsa)
- Snmp1 (Sensory neuron membrane protein 1): marker via orthology, IEA based on CD36 (Hsa)
- Snmp2 (Sensory neuron membrane protein 2): marker via orthology, IEA based on CD36 (Hsa)

Further genes annotated to more specific terms (1):
- Cortactin (cortactin)
